Organism: Saccharomyces cerevisiae S288C
Source: Gene Ontology annotations
Aspect: biological process
Evidence codes: IMP mutant phenotype

Genes annotated directly (1):
- SET4 (Set4p): acts upstream of or within, IMP (occurs in chromatin) PMID:30082318

GO term: regulation of cellular response to oxidative stress
Any process that modulates the frequency, rate or extent of cellular response to oxidative stress.
Identifier: GO:1900407
Parent terms: is a regulation of cellular response to stress; is a regulation of response to oxidative stress
Regulates: regulates cellular response to oxidative stress
